microRNA set: creatine transmembrane transport (GO:0015881)
Species: Homo sapiens
Database: miEAA, GO Annotations indirect mature

microRNAs (131):
hsa-miR-4522, hsa-miR-320a-3p, hsa-miR-3663-3p, hsa-miR-7111-3p, hsa-miR-4276, hsa-miR-1-3p, hsa-miR-18a-3p, hsa-miR-548g-5p, hsa-miR-382-5p, hsa-miR-1468-3p, hsa-let-7e-5p, hsa-miR-6124, hsa-miR-3121-3p, hsa-miR-4768-5p, hsa-miR-3148, hsa-miR-4639-5p, hsa-miR-4764-5p, hsa-miR-548b-3p, hsa-miR-548v, hsa-miR-8485, hsa-miR-548e-3p, hsa-miR-570-3p, hsa-miR-27a-3p, hsa-miR-4799-3p, hsa-miR-877-3p,
hsa-miR-1587, hsa-miR-194-5p, hsa-miR-300, hsa-miR-122b-5p, hsa-miR-514b-5p, hsa-miR-20b-5p, hsa-miR-548a-3p, hsa-miR-381-3p, hsa-miR-519d-3p, hsa-miR-4674, hsa-miR-6868-5p, hsa-miR-202-3p, hsa-miR-548f-3p, hsa-miR-98-5p, hsa-miR-421, hsa-miR-4712-3p, hsa-miR-3620-5p, hsa-let-7c-5p, hsa-miR-3163, hsa-miR-5680, hsa-miR-6881-3p, hsa-miR-6782-3p, hsa-miR-938, hsa-miR-196a-5p, hsa-miR-4524b-5p,
hsa-miR-6886-3p, hsa-miR-17-5p, hsa-miR-190a-3p, hsa-miR-3174, hsa-miR-4511, hsa-miR-3121-5p, hsa-miR-513c-5p, hsa-miR-6791-3p, hsa-miR-5011-5p, hsa-miR-19a-3p, hsa-miR-5001-3p, hsa-miR-1256, hsa-miR-4720-5p, hsa-miR-4437, hsa-miR-378a-5p, hsa-miR-548az-3p, hsa-let-7d-5p, hsa-miR-4798-3p, hsa-miR-5588-3p, hsa-miR-92a-3p, hsa-miR-19b-3p, hsa-miR-4500, hsa-miR-921, hsa-miR-6829-3p, hsa-miR-3128,
hsa-let-7a-5p, hsa-miR-1294, hsa-miR-3976, hsa-let-7f-5p, hsa-miR-6738-3p, hsa-miR-324-3p, hsa-miR-6833-3p, hsa-miR-7109-3p, hsa-miR-20a-5p, hsa-miR-5684, hsa-miR-8069, hsa-miR-548aw, hsa-miR-548ar-3p, hsa-miR-4477a, hsa-miR-153-3p, hsa-miR-1913, hsa-miR-603, hsa-miR-545-3p, hsa-miR-3166, hsa-miR-548aj-5p, hsa-miR-548f-5p, hsa-miR-484, hsa-miR-3120-3p, hsa-miR-4780, hsa-miR-582-3p,
hsa-miR-539-5p, hsa-miR-106b-5p, hsa-miR-548p, hsa-miR-3688-3p, hsa-miR-374b-3p, hsa-miR-3658, hsa-miR-3662, hsa-miR-585-5p, hsa-miR-5588-5p, hsa-miR-340-5p, hsa-miR-5190, hsa-miR-4448, hsa-miR-4709-5p, hsa-let-7i-5p, hsa-miR-93-5p, hsa-miR-3126-3p, hsa-miR-4727-5p, hsa-miR-548x-5p, hsa-miR-6740-5p, hsa-miR-4458, hsa-miR-31-3p, hsa-miR-4694-3p, hsa-let-7b-5p, hsa-miR-5571-5p, hsa-miR-3606-5p,
hsa-miR-6873-3p, hsa-miR-4524a-5p, hsa-miR-548c-3p, hsa-let-7g-5p, hsa-miR-2114-5p, hsa-miR-6780a-3p
